multimerin complex
Sus scrofa, Gene Ontology annotations

Glycoprotein complex of the C1q/TNF superfamily involved in cell adhesion. A homotrimer that will combine to form supramolecular Multimerin structures.

Identifier: GO:1990972
Parent terms: is a protein complex involved in cell-matrix adhesion; is a extracellular protein-containing complex; part of elastic fiber
Aspect: cellular component
Evidence codes: IEA electronic annotation

Genes annotated directly (1):
- MMRN1 (multimerin 1): part of, IEA
